endothelin receptor activity (GO:0004962)
Mus musculus, miEAA, GO Annotations indirect mature

microRNAs (11):
mmu-miR-15a-5p mmu-miR-181a-5p mmu-miR-1933-3p mmu-miR-301b-3p mmu-miR-3074-2-3p mmu-miR-324-3p mmu-miR-362-5p mmu-miR-431-5p mmu-miR-669e-5p mmu-miR-677-5p mmu-miR-706
